# TL.ap

Organism: Caenorhabditis elegans
Source: WormBase anatomy annotations

cell, which is the posterior descendent of TL.a.

Genes expressed here (3):
- lin-17 (Frizzled-4): WBPaper00027345
- mcm-4 (DNA replication licensing factor mcm-4): WBPaper00037904
- psa-3 (Transcriptional coregulator psa-3): WBPaper00027741

Identifier: WBbt:0007010
Parent terms: is a post-embryonic cell
